Organism: Dictyostelium discoideum
Source: Gene Ontology annotations
Aspect: molecular function
Evidence codes: IBA biological aspect of ancestor; IEA electronic annotation

Genes annotated directly (4):
- srp14-2 (signal recognition particle 14 kDa subunit): enables, IEA
- srp54 (signal recognition particle 54 kDa subunit): enables, IBA
- srp68 (signal recognition particle 68 kDa subunit): enables, IEA
- srp14-1 (signal recognition particle 14 kDa subunit): enables, IEA

GO term: endoplasmic reticulum signal sequence receptor activity
Binding to an endoplasmic reticulum signal peptide, a short stretch of amino acids found in a protein that acts as a signal to localize the protein to the endoplasmic reticulum.
Identifier: GO:0030942
Synonyms: ER signal peptide binding
Parent terms: is a signal sequence receptor activity
